Organism: Mus musculus
Source: Enrichr library MGI Mammalian Phenotype Level 4 2024
Set type: genes associated with a phenotype
Resource: http://www.informatics.jax.org/

Genes (23):
Otx2, Kifbp, Prl3d1, Atg5, Kl, Hesx1, Smpd3, Pax8, Wnt4, Sh3pxd2a, Psph, Adamts3, Duox2, Slc6a3, Atcay, Pou1f1, Brd2, Npc1, Chtop, Pitx2, Atp11a, Drd2, Wdr11

Set: Abnormal Adenohypophysis Morphology MP:0004163
